embryonic anterior midgut (ectodermal) morphogenesis (GO:0048615)
Drosophila melanogaster, FlyEnrichr library GO Biological Process GeneRIF Predicted zscore

Set type: genes predicted for the term from their co-expression with genes already linked to it

Genes (60):
18w, AGO1, Antp, bou, ci, Cip4, comm, CtBP, Delta, Doc1, Doc2, Doc3, dpp, drl, ed, emc, Eogt, fj, fkh, fz2, grh, grn, hh, hkb, hth,
Inx2, Inx3, jing, kni, Lac, Lrt, mid, mirr, NetA, neur, nkd, nmo, noc, Nrg, numb, odd, ogre, rib, Rtnl1, sala, salm, Septin5, shg, sna, sog,
SoxN, spo, Sxl, TBPH, tld, trn, tup, Utx, wg, wntD
